# cysteine biosynthesis III (mammalia)

Organism: Mus musculus
Source: MouseCyc, ConsensusPathDB

Genes (10):
Ahcy, Ahcyl, Ahcyl1, Ahcyl2, Cbs, Cth, ENSMUSG00000104463, Mat1a, Mat2a, Mat2b
